Organism: Homo sapiens
Source: Harmonizome dataset DISEASES Text-mining Gene-Disease Association Evidence Scores
Set type: disease
Association: gene-disease associations from automated text-mining of biomedical literature
Measurement: association by text-mining

Genes (43):
- TAGLN2 (transgelin 2)
- MALL (mal, T cell differentiation protein like)
- CRTC1 (CREB regulated transcription coactivator 1)
- TAPBP (TAP binding protein)
- MAML2 (mastermind like transcriptional coactivator 2)
- PPP1CB (protein phosphatase 1 catalytic subunit beta)
- SIL1 (SIL1 nucleotide exchange factor)
- PPP1CA (protein phosphatase 1 catalytic subunit alpha)
- TP53 (tumor protein p53)
- SERPINB3 (serpin family B member 3)
- WIPF3 (WAS/WASL interacting protein family member 3)
- LDHB (lactate dehydrogenase B)
- MTDH (metadherin)
- ANO1 (anoctamin 1)
- NDUFS3 (NADH:ubiquinone oxidoreductase core subunit S3)
- CANX (calnexin)
- ANKRD11 (ankyrin repeat domain 11)
- FBL (fibrillarin rRNA 2'-O-methyltransferase)
- BIRC5 (baculoviral IAP repeat containing 5)
- PNP (purine nucleoside phosphorylase)
- FBLL1 (fibrillarin like rRNA 2'-O-methyltransferase 1)
- CHRNB1 (cholinergic receptor nicotinic beta 1 subunit)
- CALR (calreticulin)
- CHRND (cholinergic receptor nicotinic delta subunit)
- KRT18 (keratin 18)
- PIDD1 (p53-induced death domain protein 1)
- HDAC1 (histone deacetylase 1)
- SERPINA1 (serpin family A member 1)
- MMP8 (matrix metallopeptidase 8)
- CHRNE (cholinergic receptor nicotinic epsilon subunit)
- PIK3CA (phosphatidylinositol-4,5-bisphosphate 3-kinase catalytic subunit alpha)
- KRT5 (keratin 5)
- GGT2P (gamma-glutamyltransferase 2, pseudogene)
- BAX (BCL2 associated X, apoptosis regulator)
- LCK (LCK proto-oncogene, Src family tyrosine kinase)
- GSTP1 (glutathione S-transferase pi 1)
- GGT1 (gamma-glutamyltransferase 1)
- CCND1 (cyclin D1)
- HRAS (HRas proto-oncogene, GTPase)
- TYMS (thymidylate synthetase)
- ERBB2 (erb-b2 receptor tyrosine kinase 2)
- IL2 (interleukin 2)
- CHRNA1 (cholinergic receptor nicotinic alpha 1 subunit)

Gene set: paranasal sinus cancer
A respiratory system cancer that is located_in the paranasal sinuses. (Human Disease Ontology, DOID_0050619)
